Organism: Homo sapiens
Source: ChEA3, GTEx co-expression library
Content: the 300 genes whose expression follows the factor's most closely across GTEx samples

Co-expressed genes (300):
EDRF1, EP400, PRPF8, ADNP, SNRNP200, EP300, SMC3, RBBP4, TAF4, BIRC6, NSD1, MSH6, CRAMP1, YLPM1, ZSCAN12, POLR1HASP, TASOR, HNRNPU, HUWE1, DGCR8, TPR, ZNF709, CEP295, SETD1A, MDC1,
SUPT16H, BPTF, SETD2, SETX, TRRAP, GIGYF2, TASOR2, PMS1, USP1, CDK13, ZNF507, USP42, MLLT10, KMT2C, SBNO1, NCOA5, KIAA0586, ZNF236, TBCCD1, ZNF525, RBBP6, C19orf44, ZBTB26, CMTR1, KHSRP,
S100PBP, TAF5, KRIT1, TDRD6, TRIM28, PCM1, CREBBP, UBN2, ALMS1, ZNF607, ZNF502, ZNF280C, FAM193A, UBTD2, ZSCAN29, USP34, BRD2, KDM1A, RAD17, ATXN2L, RALGAPB, CCDC66, MDN1, TUT4, MYO9A,
BRD1, SHPRH, HLTF, ZNF599, ESCO1, PCID2, U2SURP, APPBP2, ZNF567, ZNF202, FANCM, ARID2, ZNF677, TEX10, TPP2, SCML2, ZNF175, LINC02175, HNRNPA2B1, SNAPC3, GMPS, ZNF546, PAXIP1, SCAND3, ZNF596,
VIRMA, CNOT1, SUGP2, SMARCAD1, RTTN, ARID4B, TBP, TRIP12, NUP160, ZSCAN9, ZBTB35, HAUS5, ZMYM4, USP37, BRD8, ZNF829, SF1, ANKAR, ZFP30, DHX9, SRCAP, METTL14, SMG7, CEP162, LIG3,
SETDB1, BOD1L1, SUPT20H, ZCCHC14, ZNF609, C10orf88, DHX30, BBX, CTAGE7P, SART3, ZNF555, MORC2, ZNF573, CEP76, ERCC4, SENP1, SRRT, MTNAP1, CEP192, NIPBL, PRRC2A, PDPR, IRAK1BP1, OTUD3, LTN1,
IPO5, SASS6, ZNF518A, LATS1, CNTRL, RBM12B, ZC3H14, ZNF385C, PIWIL2, POLE, KAT7, CEP350, BDP1, UBR4, CDAN1, ZNF782, NUP188, SUPT5H, IQCC, PHF8, ZNF473, STAG3, AHCTF1, MAGEA8, ZNF793,
XPO1, KDM2A, CATSPER2, MAPKBP1, EZHIP, SPECC1L, G2E3, ZNF318, CEP164, RBM41, SMARCA5, KAT6B, INTS1, ZNF879, PRR23A, EDC3, CEP85L, ZC3H4, POLG2, ADNP-AS1, CIC, XRCC6, RBM26, BTBD18, KASH5,
DCAF1, PNMA6E, MTOR, ZNF614, CCDC171, SLX4, TRAPPC8, PLEKHG4, NUP98, MALINC1, WDR90, ATRIP, ZNF891, SLF2, ZFP91, OTUD4, IFT74, CAPRIN1, GCN1, SUV39H2, USP7, ZNF19, RNF38, CCDC73, ZNF638,
RIF1, ZNF569, SON, TSPYL5, ZNF594, ZBTB39, TSC2, STK36, RPRD2, CEP43, EIF4ENIF1, USP44, HELZ, WDR33, PRAME, EHMT1, EDC4, NEK9, WDR35, ANKRD36, SECISBP2, MBD1, DCAF5, CEP120, STT3B,
BRME1, RRP1B, CSE1L, MPHOSPH9, TEX14, TOPORS, TDRD12, SF3A1, ZNF574, HERC5, SIRT1, INTS8, BRPF1, SFPQ, GPR135, FUS, KANSL1, DHX57, RNF214, RNF17, NPAP1, SYCE2, PASD1, RBMXL3, MAGEC1,
ZNF433, BLOC1S1, SF3B2, DCAF4L2, ASXL2, BAZ2A, POMT2, DMRT1, NCOR1, CTCFL, TOPAZ1, ZCWPW1, GPATCH2L, XPO5, CKAP5, CASP8AP2, SMC1B, SMC6, NUP155, INTS2, C1orf146, DCAF4L1, UBR5, KPNA5, MCMDC2

Transcription factor: MGA (MAX dimerization protein MGA)
